Organism: Saccharomyces cerevisiae S288C
Source: Saccharomyces Genome Database phenotype annotations

Genes whose perturbation gives this phenotype (1):
- SHR3 (Shr3p): unspecified, classical genetics PMID:5541525

Phenotype: utilization of nitrogen source: decreased (tryptophan)
Parent terms: is a utilization of nitrogen source: decreased
